Disease: Stargardt disease 4
Species: Homo sapiens
Database: Alliance of Genome Resources disease annotations
Description: A stargardt disease that is characterized by decreased central vision, atrophy of the macula and underlying retinal pigment epithelium, and frequent presence of prominent flecks in the posterior pole of the retina and has material basis in heterozygous mutation in the prominin-1 gene on chromosome 4p15.
Identifier: DOID:0061239
Synonyms: STGD4
Parent terms: is a Stargardt disease
Evidence codes: IAGP association of genotype and phenotype

Associated genes (1):
- PROM1 (prominin 1): implicated, IAGP
